Organism: Homo sapiens
Source: Harmonizome dataset GO Biological Process Annotations 2023
Set type: biological process
Association: gene-biological process associations from curated gene annotations
Measurement: association by literature curation

Genes (193):
MAP4, RB1, BLOC1S4, APOE, EPHB1, NEUROD2, TAOK3, NOL3, BLOC1S3, LGI1, ROCK1, MINK1, GRXCR1, IFT88, BTG2, CDK5R1, GRM7, UNC5A, BLOC1S2, DNM2, NBL1, STMND1, PAK3, ZNF365, NRTN,
SLC9A6, NYAP2, KIF20B, RYK, SNAPIN, OLIG3, VPS13B, FRY, MANF, GPM6B, MYO16, LYN, BLOC1S6, CDC42, DBNL, BICDL1, MARK2, APP, ADCYAP1, EPHA4, PLXNB1, TNIK, STMN4, LAMB1, MGARP,
ULK1, NEFH, EPHB3, TBC1D23, CNTN4, NEUROD6, DOCK7, DCLK1, UBB, SGK1, RAB11A, PLXNA3, ZFYVE27, CNTNAP1, PRDM12, ANKRD27, DICER1, HMGB1, WASL, AGER, PLP1, FRYL, LRRK2, HDGFL3, BLOC1S1,
ZNF335, EPB41L3, GSK3B, SRGAP3, RAB35, PPP1R9B, CAMSAP1, WHRN, TBC1D24, CNTNAP2, NMNAT2, BHLHA15, NEUROG1, ATCAY, ATP7A, OPHN1, PTPRM, NEUROD4, POU4F1, MICALL1, IL6, BLOC1S5, MAPK8IP3, SHTN1, CDK16,
DOCK10, STX3, MNX1, DLG4, CTTN, DTNBP1, SH3GL2, PAK1, ALS2, OLIG1, ATXN10, TMEM108, STMN2, EHD1, TRIO, GPRIN3, SLC25A46, VAPA, NGF, GDNF, SHANK3, LRP12, SAMD14, MICALL2, RAB6A,
NYAP1, ARHGAP35, NEUROD1, GPRIN2, ADGRV1, NCDN, UHMK1, GAS7, OMG, NEUROG2, MAP1S, PQBP1, STMN3, BMP7, CDNF, NTF4, PACSIN1, VASH2, TUNAR, RASGRF1, FLRT3, NLGN1, OLIG2, RAB6B, BDNF,
MAP1B, MYOC, GPRIN1, DIP2A, NPY, NEUROG3, STMN1, TSKU, EPHB2, ADGRF1, ATOH1, EPHA8, BHLHE23, DAB2IP, ZPR1, GBA1, SVBP, GPM6A, PTEN, ATOH7, KLK8, SHANK1, CTNND2, NCKAP1L, PPP1R9A,
TOR1A, CDK5, RAB13, MAP4K4, PRMT1, RAPGEF2, BHLHE22, NEDD4, L1CAM, TNXB, ERCC6, MAP2, WNT7A, NTF3, USH1C, NCKAP1, CAMSAP2, MAPT

Gene list: neuron projection development
The process whose specific outcome is the progression of a neuron projection over time, from its formation to the mature structure. A neuron projection is any process extending from a neural cell, such as axons or dendrites (collectively called neurites). (Gene Ontology, GO_0031175)
Link: http://amigo.geneontology.org/amigo/term/GO_0031175
